# GOBP_GLYCOSPHINGOLIPID_METABOLIC_PROCESS

Organism: Homo sapiens
Source: MSigDB 2026.2.Hs, GO biological process

glycosphingolipid metabolic process

Members (76):
A3GALT2 A4GALT ABCA2 ARSA B3GALNT1 B3GALT1 B3GALT2 B3GALT4 B3GNT5 B4GALNT1 B4GALT3 B4GALT4 B4GALT5 B4GALT6 CERK CERS2 CLN6 DEGS1 ENPP7 FA2H FUT1 FUT2 FUT4 FUT6 FUT9
GAL3ST1 GALC GBA1 GBA2 GBA3 GLA GLB1 GLTP GM2A HEXA HEXB KDSR LARGE1 LCT M6PR MIR127 MIR16-1 MIR195 NEU1 NEU2 NEU3 NEU4 PLEKHA8 PRKAA1 PRKCD
PSAP SCARB2 SGMS1 SMPD1 SPTLC1 SPTLC2 SPTSSA ST3GAL1 ST3GAL2 ST3GAL3 ST3GAL5 ST6GALNAC3 ST6GALNAC4 ST6GALNAC5 ST6GALNAC6 ST8SIA1 ST8SIA2 ST8SIA3 ST8SIA4 ST8SIA5 ST8SIA6 SUMF1 SUMF2 TM9SF2 UGCG
UGT8

Exact source: GO:0006687
